PMC10255416__F7
Homo sapiens, Harmonizome dataset PFOCR Pathway Figure Associations 2024

Supplementation affects metabolic reprogramming of cumulus cells in aging ovarian patients (Pathway Figure Optical Character Recognition, )

Study: PMC10255416
Link: https://pfocr.wikipathways.org/figures/PMC10255416__F7.html
Set type: pathway
Association: protein-pathway associations extracted from figures in published literature
Measurement: association by literature curation

Genes (18):
ACO1, ACO2, CS, ENO1, ENO2, FH, GPI, HK2, IDH1, IDH2, LDHA, LDHB, MDH1, MDH2, PDHB, SDHA, SDHB, SUCLA2
